# BCR Signaling Pathway

Organism: Rattus norvegicus
Source: SMPDB, Enrichment Map gene sets
Note: members projected from human orthologs

Genes (25):
Blnk, Calm2, Cd79b, Elk1, Fos, Grb2, Hras, Jun, Lck, Lyn, Map2k1, Map3k1, Mapk3, Mapk8, Nfat5, Orai1, Plcg1, Ppp3ca, Ppp3cb, Prkca, Prkcb, Rac1, Raf1, Shc1, Syk

Identifier: SMP0120964
